# AP3S1

Organism: Homo sapiens
Source: miEAA, NPInter precursor

microRNAs (2):
hsa-mir-194-2 hsa-mir-206
